PMC4989457-13073 2016 339 MOESM9 ESM.xls-MITF D1 Vs D10-Gene Id HUGO ID MITF
Homo sapiens, Enrichr library Rummagene transcription factors

Study: PMC4989457
Set type: gene sets mined from supplementary tables of open-access papers
Resource: https://rummagene.com/

Genes (44):
- PPFIBP2 (PPFIB scaffold protein 2)
- GPR4 (G protein-coupled receptor 4)
- MYO10 (myosin X)
- SLC45A2 (solute carrier family 45 member 2)
- SIRPB1 (signal regulatory protein beta 1)
- NCK1 (NCK adaptor protein 1)
- ACADM (acyl-CoA dehydrogenase medium chain)
- TRAF3IP2 (TRAF3 interacting protein 2)
- KIF1B (kinesin family member 1B)
- DIPK1B (divergent protein kinase domain 1B)
- SUN2 (Sad1 and UNC84 domain containing 2)
- BCAN (brevican)
- BCL2L13 (BCL2 like 13)
- CAPN3 (calpain 3)
- RIPOR2 (RHO family interacting cell polarization regulator 2)
- PLEKHA4 (pleckstrin homology domain containing A4)
- SCARB1 (scavenger receptor class B member 1)
- RAB27A (RAB27A, member RAS oncogene family)
- SLC11A2 (solute carrier family 11 member 2)
- S100A13 (S100 calcium binding protein A13)
- SH3BP5 (SH3 domain binding protein 5)
- MITF (melanocyte inducing transcription factor)
- SLC26A6 (solute carrier family 26 member 6)
- CNOT2 (CCR4-NOT transcription complex subunit 2)
- LPCAT3 (lysophosphatidylcholine acyltransferase 3)
- CA14 (carbonic anhydrase 14)
- ZFP64 (ZFP64 zinc finger protein)
- NEDD4L (NEDD4 like E3 ubiquitin protein ligase)
- PLEKHA5 (pleckstrin homology domain containing A5)
- MXI1 (MAX interactor 1, dimerization protein)
- ABR (ABR activator of RhoGEF and GTPase)
- FEZ1 (fasciculation and elongation protein zeta 1)
- GARIN2 (golgi associated RAB2 interactor family member 2)
- FMO5 (flavin containing dimethylaniline monoxygenase 5)
- TSEN15 (tRNA splicing endonuclease subunit 15)
- ZNF106 (zinc finger protein 106)
- ARHGAP5 (Rho GTPase activating protein 5)
- UBE2J1 (ubiquitin conjugating enzyme E2 J1)
- TBC1D16 (TBC1 domain family member 16)
- SIRPG (signal regulatory protein gamma)
- SGCD (sarcoglycan delta)
- KCNAB2 (potassium voltage-gated channel subfamily A regulatory beta subunit 2)
- LRRFIP1 (LRR binding FLII interacting protein 1)
- FIP1L1 (factor interacting with PAPOLA and CPSF1)
